Microspherocytosis
Homo sapiens, Human Phenotype Ontology gene annotations

The presence of erythrocytes that are sphere-shaped and reduced in size.

Identifier: HP:0004835
Parent terms: is a Spherocytosis

Genes with this phenotype in their diseases (1):
- SPTA1 (spectrin alpha, erythrocytic 1): pyropoikilocytosis, hereditary (OMIM:266140)
